Disease: common variable immunodeficiency 5
Species: Xenopus tropicalis
Database: Alliance of Genome Resources disease annotations
Description: A common variable immunodeficiency that has material basis in homozygous mutation in the CD20 gene (MS4A1) on chromosome 11q13.
Identifier: DOID:0081148
Synonyms: antibody deficiency due to CD20 defect; CVID5; MS4A1-RELATED CONDITION
Parent terms: is a autosomal recessive disease; is a common variable immunodeficiency
Evidence codes: IEA electronic annotation

Associated genes (1):
- ms4a1 (membrane spanning 4-domains A1): implicated via orthology, IEA based on MS4A1 (Hsa)
